# Motor seizure

Organism: Homo sapiens
Source: Human Phenotype Ontology gene annotations
Further genes annotated only to more specific terms: 501

A motor seizure is a type of seizure that is characterized at onset by involvement of the skeletal musculature. The motor event could consist of an increase (positive) or decrease (negative) in muscle contraction to produce a movement.

Genes with this phenotype in their diseases (1):
- ELFN1 (extracellular leucine rich repeat and fibronectin type III domain containing 1): Dursun-Ozgul neurodevelopmental syndrome (OMIM:621344, 3/3)

Identifier: HP:0020219
Parent terms: is a Seizure
Child terms with annotated genes: Atonic seizure (103); Epileptic spasm (238); Focal motor seizure (120); Clonic seizure (95); Generalized-onset motor seizure (233); Tonic seizure (162); Myoclonic seizure (293)
